GO0060087 relaxation of vascular smooth muscle
Homo sapiens, miEAA, miRWalk GO mature

microRNAs (6):
hsa-miR-197-3p, hsa-miR-378a-3p, hsa-miR-128-3p, hsa-miR-27b-3p, hsa-miR-377-3p, hsa-miR-22-3p
